Organism: Homo sapiens
Source: Harmonizome dataset NURSA Protein-Protein Interactions
Set type: interacting protein
Association: protein-protein associations by co-occurrence of proteins in complexes recovered using IP-MS
Measurement: protein complex by immuno-precipitation followed by mass spectrometry

Genes (6):
- DOCK5 (dedicator of cytokinesis 5)
- ADAMTS10 (ADAM metallopeptidase with thrombospondin type 1 motif 10)
- CIZ1 (CDKN1A interacting zinc finger protein 1)
- RRP12 (ribosomal RNA processing 12 homolog)
- CA9 (carbonic anhydrase 9)
- BYSL (bystin like)

Gene set: DDHD2
DDHD domain containing 2. This gene encodes a phospholipase enzyme containing sterile-alpha-motif (SAM), WWE, and DDHD domains. This protein participates in membrane trafficking between the endoplastic reticulum and the Golgi body. Mutations in this gene can cause autosomal recessive spastic paraplegia 54. Alternative splicing results in multiple transcript variants. [provided by RefSeq, Dec 2013] (NCBI Entrez Gene Database, 23259)
Link: http://www.ncbi.nlm.nih.gov/gene/23259
